# MutLbeta complex

Organism: Sus scrofa
Source: Gene Ontology annotations
Aspect: cellular component
Evidence codes: IEA electronic annotation

A heterodimer involved in the recognition of base-base and small insertion/deletion mismatches. In human the complex consists of two subunits, MLH1 and PMS1.

Genes annotated directly (2):
- PMS1 (PMS1 homolog 1, mismatch repair system component): part of, IEA
- MLH1 (mutL homolog 1): part of, IEA

Identifier: GO:0032390
Synonyms: MLH1/PMS1 complex
Parent terms: is a mismatch repair complex; is a nuclear protein-containing complex
